cellular response to iron ion (GO:0071281)
Homo sapiens, miEAA, GO Annotations indirect mature

microRNAs (131):
hsa-miR-101-3p, hsa-miR-103a-3p, hsa-miR-106a-5p, hsa-miR-106b-5p, hsa-miR-10a-3p, hsa-miR-1193, hsa-miR-124-3p, hsa-miR-139-3p, hsa-miR-142-5p, hsa-miR-15a-5p, hsa-miR-15b-5p, hsa-miR-16-2-3p, hsa-miR-16-5p, hsa-miR-17-5p, hsa-miR-186-5p, hsa-miR-187-5p, hsa-miR-193a-5p, hsa-miR-195-3p, hsa-miR-195-5p, hsa-miR-1976, hsa-miR-19a-3p, hsa-miR-200a-3p, hsa-miR-200b-3p, hsa-miR-200c-3p, hsa-miR-20a-5p,
hsa-miR-20b-5p, hsa-miR-2113, hsa-miR-214-3p, hsa-miR-22-3p, hsa-miR-221-3p, hsa-miR-222-3p, hsa-miR-2392, hsa-miR-296-3p, hsa-miR-302b-5p, hsa-miR-302c-5p, hsa-miR-302d-5p, hsa-miR-3133, hsa-miR-3143, hsa-miR-3162-3p, hsa-miR-3202, hsa-miR-320a-3p, hsa-miR-335-5p, hsa-miR-338-5p, hsa-miR-340-5p, hsa-miR-3529-3p, hsa-miR-3609, hsa-miR-3619-5p, hsa-miR-378a-5p, hsa-miR-379-3p, hsa-miR-380-3p,
hsa-miR-383-3p, hsa-miR-3960, hsa-miR-3973, hsa-miR-411-3p, hsa-miR-424-5p, hsa-miR-4263, hsa-miR-4287, hsa-miR-433-3p, hsa-miR-4436b-3p, hsa-miR-4467, hsa-miR-4469, hsa-miR-4476, hsa-miR-4495, hsa-miR-4511, hsa-miR-4524a-3p, hsa-miR-4524a-5p, hsa-miR-4524b-5p, hsa-miR-4537, hsa-miR-4632-5p, hsa-miR-4670-3p, hsa-miR-4685-3p, hsa-miR-4713-5p, hsa-miR-4731-3p, hsa-miR-4760-3p, hsa-miR-4789-5p,
hsa-miR-4796-3p, hsa-miR-4801, hsa-miR-4802-3p, hsa-miR-4804-3p, hsa-miR-491-3p, hsa-miR-497-5p, hsa-miR-501-3p, hsa-miR-5010-3p, hsa-miR-502-3p, hsa-miR-503-5p, hsa-miR-519d-3p, hsa-miR-520g-3p, hsa-miR-520h, hsa-miR-526b-3p, hsa-miR-548ah-5p, hsa-miR-548v, hsa-miR-5590-3p, hsa-miR-568, hsa-miR-5694, hsa-miR-582-5p, hsa-miR-595, hsa-miR-6079, hsa-miR-6165, hsa-miR-628-5p, hsa-miR-629-3p,
hsa-miR-640, hsa-miR-646, hsa-miR-664b-5p, hsa-miR-6735-5p, hsa-miR-6790-3p, hsa-miR-6792-5p, hsa-miR-6814-5p, hsa-miR-6820-5p, hsa-miR-6821-3p, hsa-miR-6838-5p, hsa-miR-6843-3p, hsa-miR-6848-3p, hsa-miR-6867-3p, hsa-miR-6876-5p, hsa-miR-6878-3p, hsa-miR-6879-5p, hsa-miR-711, hsa-miR-7113-3p, hsa-miR-7154-5p, hsa-miR-761, hsa-miR-7843-5p, hsa-miR-8060, hsa-miR-8072, hsa-miR-8075, hsa-miR-873-5p,
hsa-miR-885-3p, hsa-miR-888-5p, hsa-miR-93-5p, hsa-miR-95-5p, hsa-miR-96-3p, hsa-miR-98-5p
